Organism: Homo sapiens
Source: MSigDB 2026.2.Hs, GO biological process

Members (36):
ACAA2 ATF2 BAK1 BCL2L1 BLOC1S2 BNIP3 BOK CAMK2A CASP6 FZD9 GSK3A GSK3B HIP1R HSPA1A LRRK2 MIR17 MIR29A MIR29B1 MIR29C MPV17L MUL1 NAIF1 NOL3 PPM1K RHOT1
RHOT2 RTL10 SIVA1 SLC25A5 SLC35F6 STPG1 THEM4 TMEM102 TMEM14A VDAC2 ZNF205

Gene set: GOBP_REGULATION_OF_MITOCHONDRIAL_MEMBRANE_PERMEABILITY_INVOLVED_IN_APOPTOTIC_PROCESS
regulation of mitochondrial membrane permeability involved in apoptotic process
Exact source: GO:1902108
